GO term: membrane coat
Species: Saccharomyces cerevisiae S288C
Database: Gene Ontology annotations
Description: Any of several different proteinaceous coats that can associate with membranes. Membrane coats include those formed by clathrin plus an adaptor complex, the COPI and COPII complexes, and possibly others. They are found associated with membranes on many vesicles as well as other membrane features such as pits and perhaps tubules.
Identifier: GO:0030117
Parent terms: is a membrane protein complex; part of cytoplasm; part of coated membrane
Child terms with annotated genes: clathrin coat (17); AP-type membrane coat adaptor complex (13); vesicle coat (32)
Aspect: cellular component
Evidence codes: IEA electronic annotation

Genes annotated directly: part of, IEA (19):
APL6, APM1, APL4, RET3, APM2, APS1, APL2, APM3, APM4, APS3, COP1, APL5, APS2, SEC21, APL3, APL1, SEC26, RET2, SEC27

Further genes annotated to more specific terms (17):
- ENT3 (Ent3p)
- ENT5 (Ent5p)
- ENT4 (Ent4p)
- SEC28 (coatomer subunit epsilon)
- GLO3 (ADP-ribosylation factor GTPase-activating protein)
- SFB3 (Sfb3p)
- NEL1 (GTPase-activating protein NEL1)
- SEC13 (GTPase-activating protein SEC13)
- SFB2 (COPII subunit SFB2)
- CLC1 (clathrin light chain CLC1)
- SEC24 (COPII subunit SEC24)
- ENT1 (epsin)
- SEC31 (Sec31p)
- ENT2 (epsin)
- CHC1 (clathrin heavy chain)
- SEC23 (GTPase-activating protein SEC23)
- SAR1 (Arf family GTPase SAR1)
